double-strand break repair via alternative nonhomologous end joining
Homo sapiens, Gene Ontology annotations

An instance of double-strand break repair via nonhomologous end joining that is independent of factors important for V(D)J recombination (as opposed to classical nonhomologous end joining). It often results in a deletion with microhomology (i.e. 5-25bp homology) at the repair junction. Among different subclasses of nonhomologous end joining (NHEJ), alternative NHEJ appears to play a significant role in the etiology of mutations that arise during cancer development and treatment.

Identifier: GO:0097681
Synonyms: double-strand break repair via microhomology-mediated end joining
Parent terms: is a double-strand break repair via nonhomologous end joining
Aspect: biological process
Evidence codes: IBA biological aspect of ancestor; IDA direct assay; IEA electronic annotation; IGI genetic interaction; TAS traceable author statement

Genes annotated directly (9):
- HELQ (helicase, POLQ like): involved in, IDA PMID:34937945
- HMCES (5-hydroxymethylcytosine binding, ES cell specific): involved in, IBA; IEA
- LIG3 (DNA ligase 3): involved in, IGI with XRCC5 PMID:24837021; IEA
- NBN (nibrin): involved in, IDA (occurs in chromosome, telomeric region) PMID:28216226; IEA
- PLK1 (polo like kinase 1): involved in, IDA PMID:37440612; IDA PMID:37674080
- POLQ (DNA polymerase theta): involved in, IDA PMID:25643323; IDA PMID:25775267; IDA PMID:27311885; IDA PMID:27591252; 8 more
- PRKDC (protein kinase, DNA-activated, catalytic subunit): involved in, TAS PMID:18710952
- RHNO1 (RAD9-HUS1-RAD1 interacting nuclear orphan 1): involved in, IDA PMID:37440612
- TOPBP1 (DNA topoisomerase II binding protein 1): involved in, IDA PMID:37674080

Complexes and other annotated entities (1):
- Ku70:Ku80 complex: involved in, TAS PMID:18710952
